Organism: Homo sapiens
Source: ChEA3 tissue library, colon
Content: genes co-expressed with the factor in samples of this tissue

Co-expressed genes (300):
KRTAP21-4P, REN, GPR78, DUX4L19, RP11-1152B5.1, OR2T27, KRT7, PTMAP5, AC018696.1, RP11-13L2.1, MTND2P7, DPRXP7, RP11-613E4.5, CTA-292E10.7, HNRNPCL3, RP11-313I2.5, S100A14, PPP1R26P3, RP11-510M2.8, DUX4L16, NECTIN4, DUX4L4, RP11-265D19.7, FRMD8P1, KRTAP9-9,
FLNB, DUX4L26, DUX4L8, RPL7AP13, RP11-419C19.1, RP5-1014O16.1, GRAMD4P1, RP4-663N10.3, FABP5P4, WBP1LP10, OR4C1P, FAM166AP9, CT476828.20, CT47A12, OR2G6, CYP11B2, RP11-1094M14.1, BNIP3P31, OR4K17, AC062016.1, RP11-796L2.1, RP11-404J24.1, PHKG1P4, AC013269.5, RNASE12,
VN1R70P, KRT13, OR51L1, XTBD1P1, RP11-587P21.1, HNRNPDLP1, RP11-261B23.1, AC073264.6, RP11-480G3.1, RP11-300I6.5, PADI1, PHB1P17, RP11-1281K21.9, SAPCD2P1, RP3-352A20.1, FAM90A23, OR5H8, RP11-478B11.2, USP17L18, RP1-85D24.3, OR2V2, OR7E106P, RP11-401G5.1, FLYWCH1P1, RP11-432M8.7,
RP11-621H8.2, OR5AR1, ENPP7P13, RP11-641A6.8, PRAMEF4, C1orf185, AL596220.1, HSPE1P12, RIMBP3B, RP11-63K6.5, RP11-529P9.1, RP11-193H5.9, RP11-511I11.2, RP11-552J9.12, ZNF114P1, ELOA3P, CICP19, RP11-61D1.3, RP11-272G22.1, FAM166AP5, RP11-476I15.6, REXO1L3P, LSM6P2, AC008069.2, RP11-585F1.8,
ZNF734P, DUX4L45, RP11-221H10.1, FAM90A12, RP5-905H7.10, RP11-321E2.8, CTD-2616J11.15, HMGN2P39, RP11-160C18.5, KRT223P, RP11-706C16.13, RP11-804M7.2, IGFL1P2, RP11-719C20.1, RPS3AP1, MTCYBP29, RP11-583F24.3, OR7E90P, DUX4L18, RP1-191J18.65, CA5AP1, RP11-101K23.1, MTCYBP5, PRR23B, TEKTL1,
RP11-21I4.2, RP11-822E23.5, OR2AT4, FER1L4, OR2W6P, OR5L2, CYP4F22, RP11-163O19.1, FAM218BP, SPATA31A5, CH17-13I23.2, BHLHE23, NECTIN4-AS1, OR2AO1P, WNT8A, TRIM64FP, DUX4L33, RP11-393I23.3, RP11-135M8__A.1, TTC39CP1, AC104772.1, POLR3KP2, KRT16P2, MTCO1P51, VN1R33P,
RP11-1292F20.1, DNAAF11P1, USP9YP21, REXO1L6P, MED15P6, RP11-776A13.4, OR2AP1, MTND2P18, RP11-688H10.1, ATXN3L, CRYGGP, RP11-228G3.1, RP11-52M17.1, RP4-775C13.3, RP11-12D5.2, RP11-355I22.8, TVP23BP1, AKIRIN1P2, UBE2V1P7, RP11-1006G14.5, RP3-481A17.1, FAM187B, RP11-73B8.3, RP11-448K10.1, RP11-621H8.1,
AC093826.1, PTH2R, CLUHP5, SDR42E1P1, RP11-168J5.2, RBM22P7, CTC-457E21.7, RP11-1437A8.2, RP11-56L13.6, SNRPEP8, RP11-420O16.2, RP11-472F21.1, BOD1P1, RP11-8L8.1, RP4-593A12.1, RP11-59O2.1, COX6CP15, SEPTIN14P24, CYP4F44P, RP11-424E7.5, RPSAP59, AKAP4, RP11-347H15.6, NTSR2, AC079112.1,
RP11-321E2.9, OR10H5, RP11-513D4.3, CH17-53B9.4, BMP15, DRAXINP1, RP11-548K12.9, RP11-707E21.1, RP11-529A4.5, RP11-483E23.4, OR8B8, MTND3P9, FANCD2OS, MTND4P6, HPRT1P2, OR4R2P, PAGE3, RP11-547M24.1, RP11-1379J22.7, OR3A4P, RP11-683L23.6, PRR32, AC074375.1, RP11-363G10.3, RP1-107N3.1,
RP4-614C10.3, MRPS33P4, FAM90A17, CTD-2593A12.2, SIGLEC28P, RP13-395E19.2, ABC9-43961700F1.1, CTD-2008O4.1, RP11-397D21.1, USP17L14P, MTCYBP7, OR8K5, MTCO2P8, RP1-281E18.1, CT476828.21, CT476828.5, RPL7P1, UBTFL7, SKOR2, GXYLT1P2, TMC1, SULT6B1, PRAMEF35P, RP11-434C1.6, MTCO3P42,
TUBB8P5, RP11-89C3.2, GSTM2P1, HTR5A, NCCRP1, ROCK1P1, RP11-767L7.2, ABITRAMP1, OR6Y1, IMMP1LP3, RP1-152L7.8, RP11-25P11.2, CTD-2269E23.3, RP11-45P22.2, OPTC, RBPJL, RP11-573C10.1, EXOGP1, OR9G3P, RP11-313E19.1, CPA1, TBC1D3P4, RP11-250H24.6, PPL, RP11-414C16.1,
RP11-368M16.6, KIF2B, RARRES2P9, RP11-93O14.1, RAB28P3, RP11-578F21.13, RP11-50O21.1, RP11-775L16.1, MTATP6P29, CYP11B1, OR52X1P, RPS21P1, SPANXN5, RP11-1217F2.17, OR6C1, AL691477.1, FAM231A, OR2L3, RP11-989E6.1, YWHAQP6, RP11-1081L13.3, AP002530.2, RP11-34H11.6, RPL7P40, USP17L24

Transcription factor: NOBOX (NOBOX oogenesis homeobox)
